Set: glycolysis
Organism: Homo sapiens
Source: Harmonizome dataset GeneRIF Biological Term Annotations
Set type: biological term
Association: gene-biological term associations from literature-supported statements describing functions of genes
Measurement: association by literature curation
The chemical reactions and pathways resulting in the breakdown of a carbohydrate into pyruvate, with the concomitant production of a small amount of ATP. Glycolysis begins with the metabolism of a carbohydrate to generate products that can enter the pathway and ends with the production of pyruvate. Pyruvate may be converted to acetyl-coenzyme A, ethanol, lactate, or other small molecules. (Gene Ontology, GO_0006096)

Genes (85):
- ABCB1 (ATP binding cassette subfamily B member 1)
- ACLY (ATP citrate lyase)
- ACMSD (aminocarboxymuconate semialdehyde decarboxylase)
- ACP1 (acid phosphatase 1)
- ADA (adenosine deaminase)
- ADIPOQ (adiponectin, C1Q and collagen domain containing)
- ADPGK (ADP dependent glucokinase)
- AGTR1 (angiotensin II receptor type 1)
- ATP5IF1 (ATP synthase inhibitory factor subunit 1)
- BCR (BCR activator of RhoGEF and GTPase)
- BIRC5 (baculoviral IAP repeat containing 5)
- BRAF (B-Raf proto-oncogene, serine/threonine kinase)
- BRCA1 (BRCA1 DNA repair associated)
- BSG (basigin (Ok blood group))
- C1QBP (complement C1q binding protein)
- CASP1 (caspase 1)
- CAV1 (caveolin 1)
- CCND2 (cyclin D2)
- CRNDE (colorectal neoplasia differentially expressed)
- DNAJB1 (DnaJ heat shock protein family (Hsp40) member B1)
- EGLN3 (egl-9 family hypoxia inducible factor 3)
- ENO1 (enolase 1)
- EPAS1 (endothelial PAS domain protein 1)
- EPHB6 (EPH receptor B6)
- ERBB2 (erb-b2 receptor tyrosine kinase 2)
- FH (fumarate hydratase)
- FOXO3 (forkhead box O3)
- FZR1 (fizzy and cell division cycle 20 related 1)
- GAPDH (glyceraldehyde-3-phosphate dehydrogenase)
- GAPDHS (glyceraldehyde-3-phosphate dehydrogenase, spermatogenic)
- GPD2 (glycerol-3-phosphate dehydrogenase 2)
- GPI (glucose-6-phosphate isomerase)
- GSK3B (glycogen synthase kinase 3 beta)
- HIF1A (hypoxia inducible factor 1 subunit alpha)
- HK2 (hexokinase 2)
- HNRNPA1 (heterogeneous nuclear ribonucleoprotein A1)
- HSF1 (heat shock transcription factor 1)
- IDH1 (isocitrate dehydrogenase (NADP(+)) 1)
- LDHA (lactate dehydrogenase A)
- LDHB (lactate dehydrogenase B)
- LRP6 (LDL receptor related protein 6)
- MIR143 (microRNA 143)
- MIR210 (microRNA 210)
- MLXIP (MLX interacting protein)
- MTDH (metadherin)
- MTOR (mechanistic target of rapamycin kinase)
- MUC1 (mucin 1, cell surface associated)
- MYC (MYC proto-oncogene, bHLH transcription factor)
- NCOA3 (nuclear receptor coactivator 3)
- NEWENTRY
- NR1H4 (nuclear receptor subfamily 1 group H member 4)
- PCNA (proliferating cell nuclear antigen)
- PDK1 (pyruvate dehydrogenase kinase 1)
- PDK2 (pyruvate dehydrogenase kinase 2)
- PDK4 (pyruvate dehydrogenase kinase 4)
- PFKFB2 (6-phosphofructo-2-kinase/fructose-2,6-biphosphatase 2)
- PFKFB3 (6-phosphofructo-2-kinase/fructose-2,6-biphosphatase 3)
- PFKFB4 (6-phosphofructo-2-kinase/fructose-2,6-biphosphatase 4)
- PFKP (phosphofructokinase, platelet)
- PIM2 (Pim-2 proto-oncogene, serine/threonine kinase)
- PKLR (pyruvate kinase L/R)
- PKM (pyruvate kinase M1/2)
- PPARGC1A (PPARG coactivator 1 alpha)
- PRKAA1 (protein kinase AMP-activated catalytic subunit alpha 1)
- PRKAB1 (protein kinase AMP-activated non-catalytic subunit beta 1)
- PRNP (prion protein (Kanno blood group))
- PTEN (phosphatase and tensin homolog)
- SCO2 (synthesis of cytochrome C oxidase 2)
- SENP2 (SUMO specific peptidase 2)
- SIRT1 (sirtuin 1)
- SIRT6 (sirtuin 6)
- SLC2A3 (solute carrier family 2 member 3)
- SLC4A4 (solute carrier family 4 member 4)
- SOD1 (superoxide dismutase 1)
- STAT1 (signal transducer and activator of transcription 1)
- TARDBP (TAR DNA binding protein)
- TGFB1 (transforming growth factor beta 1)
- TIGAR (TP53 induced glycolysis regulatory phosphatase)
- TNFSF13B (TNF superfamily member 13b)
- TP53 (tumor protein p53)
- TSC1 (TSC complex subunit 1)
- UCA1 (urothelial cancer associated 1)
- UCP3 (uncoupling protein 3)
- VEGFA (vascular endothelial growth factor A)
- VHL (von Hippel-Lindau tumor suppressor)
